calcium ion transmembrane transport
Candidozyma auris, Gene Ontology annotations

A process in which a calcium ion is transported from one side of a membrane to the other by means of some agent such as a transporter or pore.

Identifier: GO:0070588
Synonyms: calcium ion membrane transport; transmembrane calcium transport
Parent terms: is a calcium ion transport; is a monoatomic cation transmembrane transport
Child terms with annotated genes: calcium ion transmembrane import into cytosol (3)
Aspect: biological process
Evidence codes: IEA electronic annotation

Genes annotated directly (1):
- PMR1 (Ca(2+)/Mn(2+)-transporting P-type ATPase PMR1): acts upstream of or within, IEA

Further genes annotated to more specific terms (3):
B9J08_000473, B9J08_002725, CCH1
